Organism: Bos taurus
Source: Gene Ontology annotations
Aspect: molecular function
Evidence codes: IBA biological aspect of ancestor; IDA direct assay; IEA electronic annotation

Genes annotated directly (1):
- GPLD1: enables, IDA (has input UniProtKB:Q6P6V0) PMID:15620691; IDA PMID:16315198; IDA PMID:2017684; IDA PMID:2170394; 2 more

GO term: GPI anchor phospholipase D activity
Catalysis of the reaction: glycoprotein phosphatidylinositol + H2O = phosphatidate + glycoprotein inositol, by cleavage of the second phosphodiester bond between the phosphate and phospholipid.
Identifier: GO:0004621
Synonyms: glycoprotein-phosphatidylinositol phosphatidohydrolase activity; glycosylphosphatidyl inositol-anchor protein phospholipase D activity; GPI-PLD activity
Parent terms: is a D-type glycerophospholipase activity
